Organism: Homo sapiens
Source: Human Phenotype Ontology gene annotations

Genes with this phenotype in their diseases (6):
- ASAH1 (N-acylsphingosine amidohydrolase 1): Farber disease (ORPHA:333, occasional)
- BTNL2 (butyrophilin like 2): Sarcoidosis (ORPHA:797, occasional)
- HLA-DRB1 (major histocompatibility complex, class II, DR beta 1): Sarcoidosis (ORPHA:797, occasional)
- KRAS (KRas proto-oncogene, GTPase): Oculoectodermal syndrome (ORPHA:3339, very frequent)
- KRT14 (keratin 14): dermatopathia pigmentosa reticularis (OMIM:125595)
- PITX2 (paired like homeodomain 2): ring dermoid of cornea (OMIM:180550)

Genes in whose patients this phenotype was looked for and not seen (1):
- KRT4 (keratin 4): white sponge nevus 1 (OMIM:193900, 0/8)

Further genes annotated to more specific terms (191):
STX16, TMEM63B, NOD2, MASP1, HPD, GLA, WAS, GTF2H5, NLRP1, TCF3, DBR1, IGLL1, NLRP3, FAS, SAT1, PKHD1, PTEN, SLC39A4, BLNK, AIRE, UROS, LYZ, SALL1, LBR, TBK1,
MAPT, TACSTD2, NAGA, DUX4, CTSA, PSMB8, ALOXE3, FGF10, ERCC1, ASPRV1, COL17A1, PTPN22, PCNA, LRRC8A, RNF168, GBA1, IGHM, TNFRSF1A, UBAC2, GATA1, FERMT1, MBTPS2, BTK, GMPPA, MAB21L1,
ERCC3, SF3B2, SPI1, LRP1, KRT1, FBN1, BTD, AKT1, COL7A1, IL10, ERCC4, LAMA3, STX11, ALDH3A2, MTTP, PEX6, DKC1, KLRC4, DST, GJB6, CARS1, XPA, PIGA, MANBA, IKZF1,
ASPH, ATP2A2, DACT1, PAX1, IFNGR1, TARS1, CCR1, DNASE1L3, PTCRA, UBR1, LYN, FH, NBN, CD79B, MED16, ERAP1, ABCA12, ALOX12B, SCARB2, KAT6A, XPC, SHMT2, GDF2, FUCA1, NIPAL4,
CD79A, ATM, TNFRSF13B, SAMD9, C4A, SLCO1B3, RAG2, STAT4, HLA-B, AEBP1, FRG1, PAX6, ANO10, MEFV, TRAPPC11, PIEZO1, GJB2, ERCC5, RAG1, AARS1, PSMB4, USB1, IL12A-AS1, PLG, AP1B1,
DNMT3B, ACVRL1, RNF125, HMOX1, POLH, ERCC6, DDB2, SCN9A, PIK3CD, LIG1, RNF113A, AP1G1, GNAQ, VPS33A, RECQL, TP63, DUX4L1, SETX, FGFR2, GNAS, HGD, ICOS, ERCC2, CR2, SASH1,
LRBA, TNFRSF13C, SMAD4, TFRC, IGSF3, KRT10, IL23R, SPINK5, CYP4F22, LIPN, IARS2, TKT, FGFR1, PDGFRB, ZFX, PIK3R1, ERCC8, FGFR3, CACHD1, APOA1, SMCHD1, IL12A, FOXC2, HLCS, MPLKIP,
TLR4, SLCO1B1, GALNT3, SDR9C7, SREBF1, IRF4, FOXC1, SULT2B1, TRIM44, AAAS, TGM1, UROD, GSN, ENG, GTF2E2, CD19

Phenotype: Abnormal conjunctiva morphology
An abnormality of the conjunctiva.
Identifier: HP:0000502
Parent terms: is a Abnormal ocular adnexa morphology
Child terms with annotated genes: Conjunctivitis (139); Limbal dermoid (9); Conjunctival whitish salt-like deposits (1); Abnormal morphology of the conjunctival vasculature (27); Conjunctival amyloidosis (2); Chemosis (1); Spontaneous conjunctival filtering bleb (1); Conjunctival hyperemia (8); Pinguecula (2); Conjunctival icterus (9); Corneal pterygium (2); Conjunctival hamartoma (3); Conjunctival dermolipoma (1); Brown pigmentation of the conjunctiva (1)
